# Synaptic adhesion-like molecules

Organism: Homo sapiens
Source: Harmonizome dataset Reactome Pathways 2024
Set type: pathway
Association: protein-pathway associations from curated pathways
Measurement: association by literature curation

Genes (21):
DLG1, DLG3, DLG4, FLOT1, FLOT2, GRIA1, GRIA3, GRIA4, GRIN1, GRIN2A, GRIN2B, GRIN2C, GRIN2D, LRFN1, LRFN2, LRFN3, LRFN4, PTPRD, PTPRF, PTPRS, RTN3

Link: https://reactome.org/PathwayBrowser/#/R-HSA-8849932
